Organism: Homo sapiens
Source: ChEA3, literature ChIP-seq library
Content: genes bound by the factor in one published ChIP-seq study

Putative targets (1844):
A4GALT, AAAS, AADACL4, AAGAB, AANAT, ABCA5, ABCA6, ABCA7, ABCA9, ABCB10, ABCC2, ABCG1, ABHD2, ABL1, ACAA1, ACACB, ACAD9, ACADS, ACBD5, ACLY, ACO1, ACOT7, ACOX3, ACSF2, ACSL3,
ACSL5, ACSS1, ACTN1, ACTN4, ACTR1A, ACVRL1, ADA, ADAM12, ADAM15, ADAM17, ADAM33, ADAM9, ADAMTS12, ADAMTS14, ADAMTS16, ADAMTS2, ADAMTS3, ADAMTS8, ADAMTSL1, ADAMTSL4, ADD3, ADGRA2, ADGRB2, ADGRD1, ADGRD2,
ADGRE5, ADGRF4, ADH1A, ADM, ADO, ADORA2A, AEN, AFF1, AGAP11, AGO2, AGTRAP, AIF1L, AK1, AK9, AKAP13, AKNA, AKR1D1, AKR7A2, ALAS1, ALDH16A1, ALDH2, ALG2, ALOX5AP, AMD1, AMER1,
AMMECR1L, AMZ1, ANAPC2, ANGPTL2, ANGPTL4, ANKK1, ANKRD12, ANKRD13B, ANKRD13C-DT, ANKRD29, ANKRD34A, ANKRD52, ANKRD55, ANLN, ANO7, ANPEP, ANXA2, ANXA7, AP1M1, AP1S1, AP2S1, AP3D1, APBA1, APBB3, APCDD1L,
APOL6, APPL1, AQP3, AQP6, ARAP3, ARCN1, ARGFXP2, ARHGAP18, ARHGAP20, ARHGAP22, ARHGAP23, ARHGEF10L, ARHGEF17, ARHGEF2, ARHGEF37, ARHGEF40, ARID1A, ARID3A, ARID3B, ARID5A, ARL2, ARL4A, ARNT, ARRB1, ARSI,
ASB1, ASB5, ATAD3A, ATAD3B, ATF3, ATF5, ATF7, ATF7IP, ATOH8, ATOSA, ATP11B, ATP12A, ATP2A2, ATP5MK, ATP6V0D1, ATP6V0E1, ATP6V0E2, ATP6V1E2, ATXN10, ATXN2L, AVEN, B9D1, BACH1, BARX1, BATF3,
BAZ2B, BBIP1, BCAS4, BCAT2, BCL2L10, BCL3, BCL6, BCL9L, BDH2, BDKRB1, BDKRB2, BDNF, BEST1, BFSP1, BHLHE40, BHLHE41, BICC1, BIN3, BIN3-IT1, BIRC6, BLOC1S1, BLOC1S4, BMF, BMP8A, BNIP1,
BNIP3L, BRCA2, BRD4, BSPRY, BTBD16, BTG1, BZW2, C1QTNF1, C1QTNF6, C1QTNF9B, C1R, C3, CAB39L, CABIN1, CACNB2, CACNB3, CALD1, CAMK2G, CAMSAP1, CAP1, CAP2, CAPN10, CAPN2, CAPN5, CAPRIN2,
CARD9, CARHSP1, CARMIL3, CARNS1, CARS1, CASP7, CASP8, CASS4, CAVIN1, CAVIN3, CBFA2T2, CBFA2T3, CCDC102B, CCDC159, CCDC18, CCDC33, CCDC80, CCDC85C, CCDC88B, CCDC89, CCDC90B, CCIN, CCK, CCKBR, CCL1,
CCL11, CCL2, CCL20, CCL27, CCL8, CCN4, CCN6, CCNL1, CCNY, CCS, CCT6A2P, CD101, CD300A, CD59, CD63, CD81, CD82, CDA, CDC34, CDC40, CDC42, CDC42BPG, CDC42EP1, CDC42EP2, CDC42EP4,
CDC42SE1, CDC7, CDIPT, CDK14, CDK15, CDK18, CDK19, CDK2, CDK3, CDK5, CDK5R2, CDK5RAP2, CDKN1A, CDKN2C, CDR2, CEBPE, CELP, CELSR3, CEP162, CEP170B, CEP41, CEP55, CERK, CES4A, CETP,
CFD, CFLAR, CHAMP1, CHD2, CHD3, CHD9, CHIC2, CHMP1B, CHRDL2, CHRNA3, CHRNE, CHST11, CHST7, CIMAP1C, CIRBP, CISH, CLCA1, CLDN12, CLDN16, CLDN9, CLIC4, CLIP2, CLK3, CLMP, CLSPN,
CLTC, CLU, CMIP, CMTM7, CMYA5, CNBP, CNGA4, CNIH1, CNKSR3, CNN2, CNNM3, CNOT3, CNTD1, CNTLN, COA4, COG1, COL16A1, COL18A1-AS1, COL1A1, COL24A1, COL27A1, COL3A1, COL4A4, COL5A1, COL5A3,
COL6A1, COL6A3, COL7A1, COL9A2, COLGALT1, COMMD1, COPG1, COPS6, COPS8, COPZ1, CORO7, COXFA4L2, CPA5, CPD, CPNE7, CPNE8, CPT1A, CRABP1, CRABP2, CRACR2A, CREB3L1, CREB3L2, CREBL2, CREBZF, CRIP1,
CRIPTO, CRISPLD2, CRTC2, CRY1, CRYAA, CRYBB1, CRYBG1, CSDC2, CSF1, CSNK1D, CSNK2A2, CSPP1, CSRNP1, CSRP1, CSTF2T, CTBP1, CTCF, CTCFL, CTDSP1, CTIF, CTRB2, CTRL, CTSL, CTSS, CUEDC1,
CUL5, CWC22, CXCL2, CXXC5, CYB561, CYB561A3, CYB5B, CYGB, CYP1A1, CYP1B1, CYP2U1, CYP2W1, CYTH4, CYTIP, DAAM1, DAB2, DACT1, DAW1, DBP, DCAF13, DCAF5, DCBLD1, DCHS1, DCLRE1B, DCLRE1C,
DCN, DCTN5, DDB2, DDIT3, DDIT4, DDX47, DDX59, DDX60, DENND2A, DENND2B, DENND2D, DERL3, DGKB, DHCR24, DHDDS, DHH, DHRS13, DHRS4L1, DHRS4L2, DHX58, DIAPH2, DIO2, DIPK1A, DIRC1, DISC1,
DKK3, DLAT, DLEU2, DLG1, DLGAP1-AS1, DLST, DMKN, DMTF1, DMXL1, DNAH6, DNAJB2, DNAJB4, DNAJC9, DNAL4, DNM1L, DNM3, DNMBP, DNPEP, DOT1L, DPH6, DPP4, DPP9, DPY19L4, DSEL, DST,
DTX3L, DTYMK, DUSP1, DUSP10, DUSP14, DUSP5, DVL2, DVL3, DYNC2H1, DYNC2I1, DYNLRB1, DYNLT1, DYRK2, DYRK3, EAF2, EBF2, EBF3, ECHDC2, ECT2, ECT2L, EDEM1, EDEM2, EDN1, EEF1A1, EFCC1,
EFEMP1, EFHC1, EGFL6, EGFLAM, EGLN2, EGOT, EHD1, EHD2, EHF, EID1, EIF2B4, EIF3B, EIF3F, EIF4H, ELANE, ELF4, ELL, ELL2, ELOF1, EMC9, EMILIN1, EMP1, EMP3, ENDOG, ENOSF1,
ENPP1, ENTPD3, EPB41L1, EPB41L4A-AS1, EPB41L4B, EPHA1, EPHB3, ERCC1, ERCC4, ERGIC1, ERI1, ERN1, ERRFI1, ESD, ESYT1, ESYT2, ETS1, ETV1, ETV3L, EVA1B, EVI5, EVX1, EXO1, EXTL1, F11R,
F2, FADS3, FAIM2, FAM107A, FAM120AOS, FAM120C, FAM131A, FAM162A, FAM171A2, FAM184B, FAM193B, FAM20C, FAM50B, FAM53B, FAM8A1, FAT1, FBLIM1, FBLN1, FBLN2, FBLN5, FBN1, FBP1, FBXL12, FBXL19-AS1, FBXO42,
FCMR, FCRLB, FER1L6, FERMT1, FERMT3, FGFR4, FHIP2A, FHL2, FHOD3, FIBIN, FJX1, FKBP6, FLNC, FMNL1, FMO4, FMO6P, FN1, FN3KRP, FNDC3B, FNDC8, FOS, FOSB, FOSL2, FOXE3, FOXI1,
FOXK1, FOXN2, FOXS1, FPR1, FRMD6, FSCN1, FTH1, FTO, FXYD2, FXYD3, FYCO1, GAB2, GABARAPL1, GABARAPL3, GABPB2, GADD45B, GAL3ST1, GALNT16, GALT, GAN, GAPDH, GAS1, GATA2, GATA5, GCNT1,
GDPD2, GDPD4, GEM, GEMIN6, GEMIN8P4, GGA2, GGCX, GGNBP2, GIP, GLB1L3, GLI1, GLIS2, GLRA4, GMCL1, GNA15, GNG8, GNLY, GNPNAT1, GOLM2, GPAM, GPATCH1, GPBAR1, GPI, GPR176, GPR183,
GPR39, GPR68, GPR84, GPR88, GPRIN1, GPT2, GPX4, GRAMD1A, GRHPR, GRK2, GRK5, GRK6, GRN, GSG1, GSK3A, GSN, GSR, GTF3C1, GUCA1A, GUCA1B, GXYLT2, GYG1, GYPC, GZF1, H1-0,
H1-9P, H2BC3, H2BC5, HAAO, HAND2, HAS1, HAS2-AS1, HBE1, HBP1, HCFC2, HDAC6, HDDC3, HDGF, HEBP1, HEBP2, HECTD3, HECW2, HEG1, HEPN1, HERC1, HERPUD2, HES1, HEXIM1, HEY1, HEYL,
HGD, HHIPL2, HIF1A, HINT3, HIVEP1, HJURP, HK2, HLX, HMGCL, HMGCS2, HMGN2, HMGN5, HMOX1, HNRNPA0, HNRNPLL, HOOK2, HSD17B2, HSF2BP, HSP90AB1, HSP90AB2P, HSPA4L, HSPA5, HSPB1, HSPB8, HSPG2,
HSPH1, HTR1D, HTR5A, HTRA3, HYCC1, ICAM4, ICMT, ID1, ID2, ID3, ID4, IDH3G, IER5, IFFO1, IFI27L2, IFIT1, IFIT2, IFNGR2, IFT52, IFT57, IGBP1, IGF1, IGF2BP2, IGF2R, IGFBP3,
IGFBP4, IGFBP5, IGFBP7, IGFL3, IKBKB, IKBKE, IL17RC, IL1R1, IL24, IL32, IL34, IL4R, IL6, IL9, IMPA2, INA, INE1, INF2, INHBE, INMT, INSIG1, IP6K1, IP6K3, IQCN, IRF1,
ISCA2, ISG20, ISOC1, IST1, ITGA1, ITGA5, ITGA9, ITGB3, ITGB6, ITGB8, ITGBL1, JADE2, JAG1, JAK2, JMJD6, JRK, JUN, JUNB, JUND, KANK2, KATNB1, KBTBD11, KCNE1, KCNG4, KCNJ1,
KCNJ2, KCNS1, KCTD12, KCTD4, KDM6B, KHNYN, KIAA0232, KIAA0319L, KIAA1755, KIF25, KIRREL3, KITLG, KIZ, KLF12, KLF2, KLF3-AS1, KLF4, KLF6, KLF9, KLHDC4, KLHDC9, KLHL21, KLHL38, KLHL41, KLHL7,
KMT5C, KRABD3, KRT7, KRT80, KRT81, KRT82, KRT86, LAMA4, LAMA5, LAMB3, LAMC1, LANCL2, LAPTM4A, LBX2, LCA5, LCMT1, LDB3, LDLR, LENG1, LGALS1, LGALS12, LGALS2, LGALS3BP, LHFPL1, LIF,
LIG3, LIMA1, LIMK1, LIMS1, LINC00028, LINC00173, LINC00189, LINC00312, LINC01312, LINGO4, LIPM, LMNA, LMOD3, LOX, LOXL4, LRCH1, LRIG3, LRRC17, LRRC23, LRRC39, LRRFIP1, LRRFIP2, LRRN4CL, LRTM2, LTA4H,
LTBP1, LTBP2, LTBP4, LY96, LYSMD2, LZTS2, MACC1, MACF1, MADD, MAFA, MAFK, MAGED2, MAMSTR, MAN2A2, MAP1LC3B, MAP1LC3C, MAP2K1, MAP3K8, MAP4K4, MAPK10, MAPK13, MAPK3, MAPKAPK2, MAPRE2, MASP1,
MAST2, MAST4, MAT2A, MATCAP1, MBD3, MBNL2, MC1R, MCL1, MCM2, MDH2, MDS2, MED26, MED29, MED7, MED8, MEF2D, MEGF9, MESD, MESP1, MESP2, METTL1, METTL27, MFAP2, MFAP4, MGAT1,
MGAT3, MGP, MGST1, MIA3, MICAL2, MICALL1, MIR100, MIR1206, MIR1208, MIR1245A, MIR1256, MIR1262, MIR1276, MIR1284, MIR1287, MIR1293, MIR1295A, MIR152, MIR153-1, MIR155, MIR1913, MIR199A2, MIR199B, MIR2116, MIR2117,
MIR216B, MIR22, MIR23A, MIR29B2, MIR326, MIR330, MIR331, MIR33B, MIR34A, MIR548A1, MIR548C, MIR551A, MIR554, MIR585, MIR635, MIR661, MIR7-2, MIR941-1, MIR99B, MIXL1, MKNK2, MKRN2, MLLT1, MLXIP, MLYCD,
MME, MMP13, MMP14, MMP19, MMP2, MN1, MOB1A, MOB3C, MOXD1, MPEG1, MPG, MPHOSPH10, MPP4, MPP7, MRC2, MRGPRF, MRPL23, MRPL34, MRPL4, MRPL58, MS4A10, MSANTD4, MSC, MSLNL, MT1L,
MT2A, MTERF2, MTFP1, MTUS2, MUSK, MVP, MXI1, MXRA7, MXRA8, MYADM, MYCBPAP, MYEOV, MYH13, MYMK, MYO10, MYO1C, MYO9B, MYOF, MYOZ2, MYOZ3, N4BP2L2, NAA60, NACC2, NAGK, NAGLU,
NAIF1, NAPG, NARF, NAV1, NAXD, NCKAP5L, NCRUPAR, NDRG1, NDRG3, NDST1, NDUFA5, NDUFB7, NDUFS2, NDUFV1, NEAT1, NEDD4, NEDD8, NEK11, NEK7, NEU2, NFATC2, NFATC4, NFE2L1, NFE2L2, NFKBIA,
NFKBIE, NFKBIZ, NFX1, NFYA, NGF, NHP2, NIBAN2, NID1, NINJ1, NKAIN1, NKX3-2, NME9, NNMT, NODAL, NOL8, NOTUM, NPAS4, NR1D2, NR2C1, NR2F2, NR4A1, NR4A3, NRP2, NSFL1C, NT5E,
NTHL1, NTRK1, NTRK3, NUCKS1, NUDT1, NUDT4B, NUMBL, NUP153, NUP210L, NYNRIN, OAZ2, OCIAD1, OCIAD2, ODC1, OGDH, OGFRL1, OGG1, OLFML1, OLFML2A, OLFML3, OMD, OPA3, OPTC, OR2S2, OR4F6,
OR5B3, OR9A2, OSBPL11, OSBPL3, OSGIN1, OST4, OTOF, OTUD1, OVCA2, P2RX2, P4HA2, P4HB, PA2G4P4, PACSIN2, PALM2AKAP2, PAMR1, PANX1, PAPLN, PAPOLA, PAQR6, PARD3B, PARD6B, PARP12, PARP16, PARP4,
PARVA, PBXIP1, PCCB, PCNA-AS1, PCNX1, PDCD1, PDE10A, PDE2A, PDE4B, PDE8A, PDGFC, PDGFRB, PDHB, PDK1, PDLIM2, PDLIM3, PDLIM4, PDXK, PDZRN3, PEAR1, PEBP4, PECAM1, PEDS1, PELI1, PER2,
PEX2, PF4V1, PFN2, PGD, PGPEP1, PGS1, PHC2, PHF20, PHF8, PHKA1, PHKG1, PHLDA1, PHLDA2, PHLDB1, PIEZO1, PIGC, PIGT, PIPSL, PITPNM2, PIWIL2, PJA1, PKD1L1, PKDCC, PKM, PKN1,
PKNOX2, PLA1A, PLA2G5, PLA2G6, PLA2R1, PLAAT2, PLAC1, PLAGL1, PLAT, PLAU, PLCB1, PLCH1, PLD1, PLEC, PLEKHA2, PLEKHM2, PLEKHM3, PLEKHO1, PLEKHO2, PLIN3, PLK3, PLPP4, PLTP, PLVAP, PLXDC1,
PLXNB2, PLXND1, PNMA8A, POGLUT2, POLA2, POLDIP3, POLR1E, POU2F2, PPFIBP1, PPL, PPM1D, PPM1K, PPM1L, PPP1R1A, PPP1R2C, PPP1R3C, PPP1R3G, PPP2R5A, PPP2R5B, PPP2R5D, PPP3CA, PPP6R1, PPP6R2, PRB1, PRCD,
PRDM10, PRDM11, PRDM2, PRIM2, PRKAG3, PRKCD, PRMT2, PRPF38B, PRPF40B, PRR14, PRR15L, PRR5, PRSS23, PRTFDC1, PSAP, PSMC3IP, PSME4, PSMG4, PTBP1, PTCD2, PTCH1, PTGER4, PTGES, PTGES2, PTGES3,
PTGIR, PTGIS, PTGR1, PTGR3, PTGS1, PTK2, PTK6, PTK7, PTMA, PTP4A2, PTPN14, PTPN2, PTPRF, PTPRG, PTPRH, PTPRK, PVR, PWWP2B, PXDN, PXN, PYROXD2, RAB10, RAB11A, RAB13, RAB30,
RAB32, RAB35, RAB37, RAB3A, RAB3IL1, RAB42, RAB8B, RABAC1, RAD21, RAD23B, RAD51, RAD9A, RAET1E, RANBP17, RANBP3, RAP2A, RAP2B, RARA, RARRES2, RASGRF2, RASGRP1, RASL10A, RASL11A, RASL12, RASSF2,
RBFOX2, RBM17, RBM18, RBM3, RBM43, RBM6, RBP1, RBP7, RBPMS, RBSN, RCAN1, RCC2, RDH5, RELA, RELL1, RELT, REPIN1, RER1, RESP18, REXO1, RFESD, RFX1, RGMB, RGS12, RGS18,
RGS3, RGS5, RHBDF2, RIOK3, RIPK1, RIPOR3, RNASE7, RND3, RNF111, RNF113B, RNF114, RNF122, RNF181, RNF185, RNF187, RNF208, RNF5P1, ROBO4, RP2, RP9P, RPAP3, RPL12, RPL24, RPL29P2, RPL32,
RPL37A, RPLP0, RPLP0P2, RPP25, RPS10P7, RPS16, RPTN, RTKN2, RTL9, RUNX1T1, RUSC2, RWDD2A, RWDD3, RXRA, S100A10, S100A16, S100A2, S1PR2, SACS, SAT2, SAXO1, SBK2, SCAMP2, SCARA5, SCARB2,
SCARNA13, SCARNA16, SCGB1C1, SCN4A, SCUBE3, SCYL3, SDC4, SDCBP2, SEC24D, SECTM1, SEH1L, SELENOK, SEMA3G, SEMA5B, SEPHS1, SERINC3, SERPINB1, SERPINB12, SERPINB6, SERPINE1, SERPINF1, SERPINH1, SERPINI1, SERTAD1, SERTAD2,
SERTAD3, SETD3, SETD5, SETX, SF3A3, SFTA1P, SGIP1, SGMS1, SGTA, SH2D6, SH2D7, SH3GLB1, SH3GLB2, SH3PXD2A, SH3PXD2B, SH3RF3, SH3TC1, SHC1, SHCBP1, SIGLEC15, SIGLEC7, SIK2, SIRT4, SIT1, SIX5,
SKA1, SKI, SKIC3, SKP2, SLAMF8, SLAMF9, SLC12A4, SLC16A11, SLC16A3, SLC17A7, SLC19A2, SLC1A5, SLC1A7, SLC22A15, SLC24A1, SLC25A13, SLC25A19, SLC25A22, SLC25A25, SLC25A35, SLC26A6, SLC26A9, SLC2A1, SLC2A13, SLC2A5,
SLC2A8, SLC35D1, SLC35E4, SLC35F5, SLC38A2, SLC38A5, SLC39A13, SLC43A2, SLC43A3, SLC46A3, SLC47A2, SLC48A1, SLC4A1, SLC5A11, SLC67A1, SLC6A19, SLC6A6, SLC7A2, SLC7A8, SLC8A1, SLC8B1, SLC9A5, SLCO2B1, SLF2, SLFN12,
SLFN5, SLFNL1, SLIT2, SMAD3, SMAD6, SMAP1, SMAP2, SMARCD2, SMPD1, SMPD2, SMURF1, SMYD5, SNAI2, SNED1, SNHG4, SNORA17B, SNORA31, SNORA36C, SNORA37, SNORA70E, SNORA70G, SNORD104, SNORD121A, SNORD17, SNORD70,
SNORD87, SNTB1, SNTB2, SNUPN, SNX19, SNX29, SNX33, SOBP, SOCS3, SOD3, SOX12, SOX13, SOX17, SPAG4, SPAG7, SPARCL1, SPART, SPATC1, SPC24, SPDL1, SPDYC, SPHK1, SPIN2A, SPINK4, SPMAP2,
SPRED2, SPSB1, SPTAN1, SPTBN4, SQOR, SRF, SRGAP1, SRP9, SRPX, SRSF4, SSC5D, SSH1, SSH2, SSR3, SSTR3, SSX2IP, ST13P4, ST14, ST3GAL1, ST3GAL2, ST3GAL6, ST6GALNAC1, STAM, STAMBP, STARD13,
STARD5, STARD8, STAT1, STAT2, STC2, STEAP2, STIP1, STK17A, STK17B, STK40, STMN1, STN1, STOM, STRA6, STX11, STX1A, STX2, STXBP1, SULF2, SULT1C2, SUMO2, SUN1, SUN2, SUPT5H, SVEP1,
SYCP3, SYNC, SYNE2, SYTL2, SYTL3, TACC1, TACC2, TAF13, TAGLN2, TAMALIN, TARBP2, TBC1D12, TBC1D13, TBC1D15, TBC1D16, TBC1D17, TBC1D19, TBC1D22A, TBC1D23, TBC1D31, TBC1D7, TBCC, TBCEL, TBXAS1, TCF12,
TCF7, TCF7L2, TCHH, TCP11L1, TDRD7, TEAD3, TECTB, TEK, TET3, TFAP4, TFPI, TGFBI, TGFBR2, TGFBR3, TGIF1, TGM2, TGM4, THAP4, THBD, THBS1, THEM5, TIMM13, TIMM9, TIMP2, TINF2,
TIPE1, TIPE3, TJP2, TKT, TLCD1, TLE3, TLE4, TLE5, TLE6, TLR9, TM2D3, TM4SF4, TM4SF5, TM9SF2, TMC1, TMED10, TMEM119, TMEM120B, TMEM125, TMEM127, TMEM130, TMEM138, TMEM14B, TMEM150A, TMEM175,
TMEM181, TMEM184A, TMEM190, TMEM204, TMEM217, TMEM25, TMEM278, TMEM31, TMEM40, TMEM41B, TMEM45A, TMEM51, TMEM61, TMEM91, TMEM92, TMOD3, TMSB10, TMX4, TNFAIP3, TNFRSF11A, TNFRSF17, TNFRSF1A, TNFRSF1B, TNFRSF6B, TNFSF4,
TNIP1, TNNC2, TNNI3, TNNT2, TNNT3, TNS1, TNS2, TNS4, TOM1L1, TOR1AIP1, TOR3A, TP53I11, TP53RK, TPM3, TPM4, TPPP3, TPRG1L, TPRKB, TPST1, TRA2B, TRAF2, TRAF4, TRAFD1, TRAM1, TRAPPC2L,
TREM2, TREML5P, TREX1, TRIB1, TRIB3, TRIM47, TRIM55, TRIM62, TRIM8, TRIOBP, TRMT10A, TRMT112, TRNAU1AP, TRPM1, TRPV3, TSC22D3, TSEN15, TSEN34, TSGA10IP, TSKU, TSLP, TSPAN15, TSPAN17, TSPAN18, TSPAN32,
TSPAN9, TTC1, TTC9, TTLL4, TTTY16, TTYH3, TUBB2A, TUBB6, TUFT1, TWSG1, TXLNB, TXNDC2, TXNDC5, TXNDC9, UBALD2, UBC, UBE2D3, UBE2H, UBE2V1, UBE4B, UBP1, UBQLN1, UBR4, UBXN7, UCHL3,
UCKL1-AS1, UEVLD, UFD1, UFSP2, UGP2, UHRF1, UIMC1, ULK1, USP12, USP2, USP3, USP50, USP51, USP9X, UTP14A, UXS1, UXT, VAMP5, VASN, VCF1, VCL, VCP, VDR, VEGFA, VEPH1,
VEZF1, VGLL1, VGLL4, VIT, VMA22, VPS13C, VPS26C, VRK2, VWA5A, VWCE, WBP11, WBP2, WDR81, WDR89, WEE1, WFDC1, WFDC3, WFS1, WIPI2, WNT5B, WNT7B, WNT9A, WSCD1, WTAP, WWP2,
XPNPEP1, XPNPEP2, XRCC5, YAF2, YARS2, YBX3, YPEL3, YPEL5, YRDC, YWHAG, YWHAQ, ZAP70, ZBTB1, ZBTB10, ZBTB18, ZBTB2, ZBTB20, ZBTB35, ZBTB38, ZBTB44, ZC2HC1C, ZC3H12A, ZC3H18, ZC3HC1, ZCCHC24,
ZCCHC9, ZDHHC7, ZFP36L2, ZFP82, ZHX1, ZHX2, ZKSCAN5, ZKSCAN8P1, ZMIZ2, ZMYM2, ZNF106, ZNF185, ZNF20, ZNF205, ZNF205-AS1, ZNF22, ZNF23, ZNF343, ZNF432, ZNF438, ZNF446, ZNF449, ZNF451, ZNF491, ZNF510,
ZNF518A, ZNF583, ZNF598, ZNF608, ZNF683, ZNF687, ZNF688, ZNF689, ZNF696, ZNF697, ZNF746, ZNF747, ZNF75D, ZNF775, ZNF878, ZP1, ZRANB1, ZSWIM1, ZXDB

Experiment (factor, PMID, method, cell type, species): TCF21 26020271 CHIPSEQ SMOOTHMUSCLE HUMAN
